OTP (orthopedia homeobox)
Homo sapiens, ChEA3 tissue library, skin

Content: genes co-expressed with the factor in samples of this tissue

Co-expressed genes (300):
RP11-779O18.2, CRYGC, LKAAEAR1, AC003682.17, PSMB11, CYP1A1, RNF151, DDN, FDXR, SLC25A47, AC093698.4, NUTM2E, SERTAD1, DUX4L9, HSD17B1P1, RP11-146F11.4, ZNF296, TNFSF9, TNF, DPYSL4, DUSP9, TRPC2, NRGN, RP11-241F15.7, TREHP1,
PRSS21, AC006987.5, H2AX, C11orf68, RP11-211N8.3, DBX1, SCAND1, C1orf122, SURF6P1, RPL30P10, PGF, GPR3, SLC6A7, PKMYT1, PRR22, RBMY2JP, IL23A, TP53I3, AC004556.1, LYZL4, DOHH, CPA2, ADISSP, MACROH2A2, ARL6IP4,
FOXD4L3, ADAT3, MRPL4, MPDU1, ASL, RP11-88I21.1, RP11-423H2.1, TGM4, CCDC124, NT5C, EMD, RP11-349G13.2, FAU, RP11-241F15.9, ADRM1, NOC4L, RELL2, DUS3L, FBXW9, AC097359.2, COTL1, RTL9, LSM4, RRAD, SNRPB,
SMIM45, TYMS, ISOC2, TSEN34, NUDT8, PRMT1, ZNF428, GPX1, HCG4, FBXL6, HSPBP1, UQCC4, PFDN6, C19orf33, PCDH8, APRT, NXT1, ALYREF, RALY, PCSK1N, ABHD16B, GBX2, YDJC, VSTM2L, RPLP0,
THOC3, LTC4S, RP11-26H16.4, DNPH1, NCBP2AS2, NPM3, ARF5, METTL27, AKR7A2, CDCA5, BIK, TIMM13, GTF2H4, TMEM198, MZT2A, SYT8, NPW, GLTPD2, AAMP, SNX18P13, SYCE1L, MZT2B, CTU2, UBFD1P1, NELFCD,
MRPL28, PIDD1, PPIH, S100A2, OPRL1, LRRC55, TMEM141, RP11-763B22.3, ISCA1P4, PPP1R14B, COPE, TMEM160, EPCIP, POU3F4, DDX49, AHCY, AOC2, IDH3B, PHLDA3, CHLSN, TNFRSF6B, MRPL49, TRMT61A, COX8A, SLC33A2,
MRM1, KCTD17, RPS6KA4, BAX, RP4-539M6.19, GFER, E2F1, EI24, PCNA, TRIP6, DCAF15, ATAD3A, HUS1B, TEDC2, DYNC2I2, PORCN, MLF2, HINT2, PRPF19, RBM42, PRTG, POU3F2, TMEM52, ASF1B, BRMS1,
RLN2, GMPPB, WDR18, ACD, BORCS8P1, RPL27A, KLF1, HDAC3, TOMM40, TRAF4, CCNO, RPS28P7, RP11-408P14.1, NUDT16L1, UBE2M, ZNHIT2, ZCCHC3, TRAPPC13P1, HNRNPAB, RNF224, KRT8P12, PRELID1, NUBP2, QTRT1, MRPL37,
DCXR, SRM, PEX11G, ARFIP2, GAS2L1P1, PPIHP1, JPT1, GALE, LIG1, PPP1CA, NEFL, METTL26, RP11-216N14.5, RPS19BP1, RP4-742C19.12, RP11-216L13.21, CDH24, MRPL41, MRPL12, HNRNPUP1, SLC2A4RG, LPL, AC006987.6, CD164L2, ADM5,
RPS21, TMED9, MAPK11, SLC25A39, PPDPF, SSNA1, OVCA2, CTNND2, URM1, C19orf25, RAB5IF, AC007325.4, MLC1, GCSHP5, ATP5F1D, MRPS26, IGFBPL1, SLC38A5, RFX4, YRDC, LRWD1, RP11-1281K21.1, PTGES2, HMGN2P15, SOX15,
MRPS34, HSD17B10, PUSL1, AC131097.4, SDF2L1, INO80E, IZUMO1R, SNX18P26, DHDH, SOX1, POLR2E, RP11-72M10.7, AP2S1, MIF, ACOT7, C1orf35, MANF, RNF167, SUV39H1, CTB-54O9.9, RPS16, AP1S1, CDK4, SIRT6, CDIP1,
TMEM238, SLC25A10, DCC, SMOC1, DPRXP4, SIGMAR1, LSM7, COL2A1, GALR2, CYC1, MRPL38, THOP1, POLE4, RPS5, SLC25A1, PPP5C, UNC119B, GTPBP6, SGTA, ACTL10, NMB, RNF25, PPIA, SDHAF1, ILDR2
